# fin morphogenesis (GO:0033334)

Organism: Danio rerio
Source: FishEnrichr library GO Biological Process 2018
Set type: genes annotated to a Gene Ontology biological process

Genes (27):
apc col1a1a col2a1b dhrs9 dlx5a dlx6a evx1 ext2 extl3 fgf16 foxl1 fras1 frem1a frem2a furina gja1b grip2a hmcn1 itga3b kcnk5b lama5 lef1 mmp9 plod1a prdm1a
sec23a tbx5a
